Ehlers-Danlos syndrome hypermobility type
Rattus norvegicus, Alliance of Genome Resources disease annotations

An Ehlers-Danlos syndrome that is characterized by joint hyperextensibility without skeletal deformity.

Identifier: DOID:14757
Synonyms: Benign hypermobility syndrome; EDS3; EDS III; Ehlers-Danlos syndrome type 3; Ehlers-Danlos syndrome type III
Parent terms: is a Ehlers-Danlos syndrome
Evidence codes: IEA electronic annotation

Associated genes (1):
- Col3a1 (collagen type III alpha 1 chain): implicated via orthology, IEA based on COL3A1 (Hsa)
